EGF-like domain
Caenorhabditis elegans, WormEnrichr library InterPro Domains 2019

Set type: genes whose proteins contain a domain or belong to a family

Genes (29):
apx-1 atrn-1 cdh-4 ced-1 dex-1 dig-1 eat-20 epi-1 fbl-1 glp-1 hch-1 hmr-1 irg-7 lag-2 lam-2 lat-2 lin-12 lin-3 lrp-1 mab-7 mua-3 mup-4 nas-33 nas-37 nas-39
slt-1 spe-9 ten-1 unc-52
